protein deubiquitination
Arabidopsis thaliana, Gene Ontology annotations

The removal of one or more ubiquitin groups from a protein.

Identifier: GO:0016579
Synonyms: deubiquitination; protein deubiquitinylation; protein deubiquitylation
Parent terms: is a protein modification by small protein removal
Child terms with annotated genes: protein K63-linked deubiquitination (5); protein K48-linked deubiquitination (5)
Aspect: biological process
Evidence codes: IDA direct assay; IEA electronic annotation; IMP mutant phenotype; TAS traceable author statement

Genes annotated directly (7):
- UBP12 (ubiquitin-specific protease 12): acts upstream of or within, IDA PMID:32209225 | involved in, IMP PMID:29339500; IEA
- UBP13 (ubiquitin-specific protease 13): acts upstream of or within, IDA PMID:32209225 | involved in, IMP PMID:29339500; IEA
- UBP14 (ubiquitin-specific protease 14): acts upstream of or within, IDA PMID:11576424; IDA PMID:32859753 | involved in, IEA
- UBP15 (ubiquitin-specific protease 15): acts upstream of or within, IDA PMID:18485060 | involved in, IEA
- UBP16 (ubiquitin-specific protease 16): involved in, IDA PMID:23232097; IEA
- UBP6 (ubiquitin-specific protease 6): acts upstream of or within, TAS PMID:15987637 | involved in, IEA
- UCH2 (Peptidase C12, ubiquitin carboxyl-terminal hydrolase 1): acts upstream of or within, IDA PMID:17559514 | involved in, IEA

Genes annotated directly: involved in, IEA (47):
AMSH1, AMSH2, AMSH3, AT1G28120, AT1G52430, AT1G52450, AT1G65110, AT1G65120, AT1G65130, AT1G65140, AT1G65165, AT1G65170, AT1G65200, AT2G27630, AT2G27650, AT3G47890, AT3G47910, AT3G54130, AT4G22285, AT4G22350, AT4G22410, AT5G51530, AT5G61940, AT5G61950, JOSL,
UBP1, UBP10, UBP11, UBP17, UBP18, UBP19, UBP2, UBP20, UBP21, UBP22, UBP23, UBP24, UBP25, UBP26, UBP27, UBP3, UBP4, UBP5, UBP7, UBP8, UBP9, UCH1

Further genes annotated to more specific terms (3):
AT1G43690 BRCC36A BRCC36B
